Organism: Homo sapiens
Source: PanelApp Australia gene panels (green: diagnostic grade; amber: borderline; red: low evidence)

Genes on the panel (95):
- AAAS (aladin WD repeat nucleoporin): green, (biallelic; Triple A syndrome, 231550; Achalasia-addisonianism-alacrimia syndrome, 231550)
- ABCD1 (ATP binding cassette subfamily D member 1): green, (x-linked; Adrenoleukodystrophy)
- ABHD12 (abhydrolase domain containing 12, lysophospholipase): green, (biallelic; Polyneuropathy, Hearing Loss, Ataxia, Retinitis Pigmentosa and Cataract (PHARC); Polyneuropathy, hearing loss, ataxia, retinitis pigmentosa and cataract, 612674)
- AFG3L2 (AFG3 like matrix AAA peptidase subunit 2): green, (both monoallelic and biallelic; Ataxia, spastic, 5, autosomal recessive; spastic ataxia 5, 614487)
- ANO10 (anoctamin 10): green, (biallelic; Spinocerebellar ataxia autosomal recessive type 10, 613728; Spinocerebellar ataxia, autosomal recessive 10)
- ATM (ATM serine/threonine kinase): green, (biallelic; Ataxia-telangiectasia, 607585; Ataxia-Telangiectasia)
- ATP13A2 (ATPase cation transporting 13A2): green, (biallelic; Kufor-Rakeb syndrome MIM#606693) PMID:21362476 PMID:21696388
- ATP1A2 (ATPase Na+/K+ transporting subunit alpha 2): red, (monoallelic; Alternating hemiplegia of childhood 1, 104290; Familial hemiplegic migraine 2, 602481)
- ATP1A3 (ATPase Na+/K+ transporting subunit alpha 3): green, (monoallelic; ATP1A3-associated neurological disorder, MONDO:0700002)
- ATP7B (ATPase copper transporting beta): red, (biallelic; Wilson disease 277900; Wilson disease, 277900)
- CACNA1A (calcium voltage-gated channel subunit alpha1 A): green, (monoallelic; Spinocerebellar ataxia 6; familial hemiplegic migraine type 1, 141500)
- CACNA1G (calcium voltage-gated channel subunit alpha1 G): green, (monoallelic; early-onset SCA42 with neurodevelopmental deficits, 618087; Spinocerebellar ataxia 42, 616795)
- CACNB4 (calcium voltage-gated channel auxiliary subunit beta 4): red, (monoallelic; Episodic ataxia type 5, 613855) PMID:10762541 PMID:27003325
- CAPN1 (calpain 1): green, (biallelic; Spastic paraplegia 76, autosomal recessive, 616907; MONDO:0014827) PMID:27320912 PMID:29678961
- CCDC88C (coiled-coil and HOOK domain protein 88C): amber, (monoallelic; autosomal dominant spinocerebellar ataxia; ?Spinocerebellar ataxia 40, 616053) PMID:25062847 PMID:30398676
- CHCHD10 (coiled-coil-helix-coiled-coil-helix domain containing 10): red, (monoallelic; autosomal dominant mitochondrial myopathy with exercise intolerance MONDO:0014532) PMID:24934289
- CHP1 (calcineurin like EF-hand protein 1): amber, (biallelic; Spastic ataxia 9, autosomal recessive, OMIM #618438) PMID:29379881 PMID:32787936
- CLCN2 (chloride voltage-gated channel 2): green, (both monoallelic and biallelic; {Epilepsy, juvenile absence, susceptibility to, 2}, 607628; Leukoencephalopathy with ataxia, 615651)
- COA7 (cytochrome c oxidase assembly factor 7): green, (biallelic; Spinocerebellar ataxia with axonal neuropathy)
- COQ4 (coenzyme Q4): green, (biallelic; Spastic ataxia 10, autosomal recessive, MIM# 620666) PMID:36047608 PMID:38014483
- CP (ceruloplasmin): green, (biallelic; Aceruloplasminemia, 604290; Cerebellar ataxia, 604290)
- CSF1R (colony stimulating factor 1 receptor): green, (monoallelic; Leukoencephalopathy, diffuse hereditary, with spheroids MIM#221820; ataxia) PMID:24198292 PMID:25563800
- DNAJC5 (DnaJ heat shock protein family (Hsp40) member C5): green, (monoallelic; Ceroid lipofuscinosis, neuronal, 4 (Kufs type), MONDO:0008083)
- DNMT1 (DNA methyltransferase 1): green, (monoallelic; Hereditary sensory neuropathy-deafness-dementia syndrome, MONDO:0013584)
- EEF2 (eukaryotic translation elongation factor 2): red, (monoallelic; ?Spinocerebellar ataxia 26) PMID:15732118 PMID:23001565
- EIF2B1 (eukaryotic translation initiation factor 2B subunit alpha): green, (biallelic; Leukoencephalopathy with vanishing white matter, 603896; Childhood ataxia with central nervous system hypomyelination/vanishing white matter disease) PMID:31438897
- EIF2B2 (eukaryotic translation initiation factor 2B subunit beta): green, (biallelic; Leukoencephalopathy with vanishing white matter, 603896; Childhood ataxia with central nervous system hypomyelination/vanishing white matter disease) PMID:31438897
- EIF2B3 (eukaryotic translation initiation factor 2B subunit gamma): green, (biallelic; Leukoencephalopathy with vanishing white matter, 603896; Childhood ataxia with central nervous system hypomyelination/vanishing white matter disease) PMID:31438897
- EIF2B4 (eukaryotic translation initiation factor 2B subunit delta): green, (biallelic; Leukoencephalopathy with vanishing white matter, 603896; Childhood ataxia with central nervous system hypomyelination/vanishing white matter disease) PMID:31438897
- EIF2B5 (eukaryotic translation initiation factor 2B subunit epsilon): green, (biallelic; Leukoencephalopathy with vanishing white matter, 603896; Childhood ataxia with central nervous system hypomyelination/vanishing white matter disease) PMID:31438897
- ELOVL4 (ELOVL fatty acid elongase 4): green, (monoallelic; Spinocerebellar ataxia 34 133190; Spinocerebellar ataxia 34, 133190)
- ELOVL5 (ELOVL fatty acid elongase 5): green, (monoallelic; Spinocerebellar ataxia 38, MIM#615957) PMID:25065913
- ERCC4 (ERCC excision repair 4, endonuclease catalytic subunit): green, (biallelic; Cerebellar ataxia; Xeroderma pigmentosum, group F, MIM#	278760) PMID:29403087 PMID:28431612
- FAT2 (FAT atypical cadherin 2): green, (monoallelic; Spinocerebellar ataxia 45, MIM#617769) PMID:29053796 PMID:33884300
- FDXR (ferredoxin reductase): amber, (biallelic; Auditory neuropathy and optic atrophy, 617717; Neurodevelopmental disorder with mitochondrial abnormalities, optic atrophy, and developmental regression, MIM# 6) PMID:30250212 PMID:28965846
- FGF14 (fibroblast growth factor 14): green, (monoallelic; Spinocerebellar ataxia type 27, 609307; Spinocerebellar ataxia 27)
- FLVCR1 (FLVCR choline and heme transporter 1): green, (biallelic; Posterior column ataxia with retinitis pigmentosa, 609033; Ataxia, posterior column, with retinitis pigmentosa,)
- FXN (frataxin): green, (biallelic; Friedreich ataxia with retained reflexes,229300; Friedreich ataxia, 229300)
- GDAP2 (ganglioside induced differentiation associated protein 2): green, (biallelic; Autosomal recessive spinocerebellar ataxia)
- GFAP (glial fibrillary acidic protein): green, (monoallelic; Alexander disease, 203450; Autosomal Dominant Ataxia)
- IFRD1 (interferon related developmental regulator 1): red, (monoallelic; Hereditary spastic paraplegia MONDO:0019064, IFRD1-related) PMID:29362493 PMID:28601596
- ITM2B (integral membrane protein 2B): green, (monoallelic; Cerebellar ataxia, cataract, deafness, and dementia or psychosis; Danish familial dementia) PMID:10391242 PMID:10781099
- ITPR1 (inositol 1,4,5-trisphosphate receptor type 1): green, (monoallelic; Gillespie syndrome, 206700; Spinocerebellar ataxia 29)
- KCNC3 (potassium voltage-gated channel subfamily C member 3): green, (monoallelic; Spinocerebellar ataxia 13; Spinocerebellar ataxia 13, 605259)
- KCND3 (potassium voltage-gated channel subfamily D member 3): green, (monoallelic; Spinocerebellar ataxia 19, MIM# 607346) PMID:23280837 PMID:23280838
- KIF1C (kinesin family member 1C): green, (biallelic; Spastic ataxia 2,autosomal recessive; Autosomal recessive spastic ataxia 2, 611302) PMID:24482476 PMID:24319291
- LMNB1 (lamin B1): green, (monoallelic; Leukodystrophy, adult-onset, autosomal dominant MIM#169500) PMID:31695592
- MARS2 (methionyl-tRNA synthetase 2, mitochondrial): green, (biallelic; Spastic ataxia 3, autosomal recessive, 611390)
- MME (membrane metalloendopeptidase): red, (monoallelic; ?Spinocerebellar ataxia type 43, 617018) PMID:27583304
- MSTO1 (misato mitochondrial distribution and morphology regulator 1): green, (both monoallelic and biallelic; Mitochondrial myopathy and ataxia, 617675)
- MTCL1 (microtubule crosslinking factor 1): amber, (biallelic; spinocerebellar ataxia) PMID:30548255 PMID:28283581
- NOL3 (nucleolar protein 3): red, (monoallelic; Myoclonus, familial cortical) PMID:22926851
- NPC1 (NPC intracellular cholesterol transporter 1): green, (biallelic; Niemann-Pick disease, type C1 MONDO:0009757; ataxia) PMID:10480349 PMID:17003072
- NPTX1 (neuronal pentraxin 1): green, (monoallelic; cerebellar ataxia MONDO#0000437, NPTX1-related) PMID:34788392 PMID:35288776
- PDYN (prodynorphin): green, (monoallelic; Spinocerebellar ataxia 23; Spinocerebellar ataxia 23, 610245)
- PEX7 (peroxisomal biogenesis factor 7): green, (biallelic; Peroxisome biogenesis disorder 9B, MIM# 614879) PMID:25851898
- PLD3 (phospholipase D family member 3): amber, (monoallelic; ?Spinocerebellar ataxia 46) PMID:30312375 PMID:30312384
- PNPLA6 (patatin like domain 6, lysophospholipase): green, (biallelic; Autosomal recessive spastic paraplegia 39 (#612020), ataxia seen in some patients; Boucher-Neuhauser syndrome, 215470)
- PNPT1 (polyribonucleotide nucleotidyltransferase 1): green, (monoallelic; Spinocerebellar ataxia 25, MIM#	608703) PMID:35411967 PMID:37935417
- POLG (DNA polymerase gamma, catalytic subunit): green, (both monoallelic and biallelic; Mitochondrial recessive ataxia syndrome (includes SANDO and SCAE); Mitochondrial recessive ataxia syndrome, 607459)
- PRDX3 (peroxiredoxin 3): green, (biallelic; Cerebellar ataxia MONDO:0000437, PRDX3-related) PMID:33889951
- PRKCG (protein kinase C gamma): green, (monoallelic; Spinocerebellar ataxia 14 MIM#605361) PMID:25217572 PMID:18577575
- PRNP (prion protein (Kanno blood group)): green, (monoallelic; Multiple allelic disorders reported; Huntington disease-like 1) PMID:2564168 PMID:34324063
- PRPS1 (phosphoribosyl pyrophosphate synthetase 1): amber, (x-linked; Adult-onset progressive ataxia, congenital strabismus, infantile-onset hearing loss, retinal dystrophy) PMID:33898739 PMID:28967191
- PRRT2 (proline rich transmembrane protein 2): green, (monoallelic; PRRT2-associated paroxysmal movement disorder MONDO:0100556) PMID:26598494 PMID:31193310
- PUM1 (pumilio RNA binding family member 1): green, (monoallelic; Spinocerebellar ataxia 47, 617931)
- RAB3A (RAB3A, member RAS oncogene family): green, (monoallelic; autosomal dominant cerebellar ataxia MONDO:0020380) PMID:40166812
- RFC1 (replication factor C subunit 1): green, (biallelic; Cerebellar ataxia, neuropathy, and vestibular areflexia syndrome MIM#614575) PMID:30926972 PMID:33103729
- RNF170 (ring finger protein 170): green, (monoallelic; Ataxia, sensory, 1, autosomal dominant, MIM# 608984) PMID:32943585 PMID:21115467
- RNF216 (ring finger protein 216): green, (biallelic; Cerebellar ataxia and hypogonadotrophic hypogonadism; Cerebellar ataxia and hypogonadotropic hypogonadism, 212840)
- SACS (sacsin molecular chaperone): green, (biallelic; Spastic ataxia, Charlevoix-Saguenay type; Charlevoix-Saguenay spastic ataxia, 270550)
- SAMD9L (sterile alpha motif domain containing 9 like): green, (monoallelic; Spinocerebellar ataxia 49, MIM# 619806; Ataxia-pancytopaenia syndrome, MIM# 159550) PMID:35310830 PMID:33884299
- SDHA (succinate dehydrogenase complex flavoprotein subunit A): amber, (monoallelic; Neurodegeneration with ataxia and late-onset optic atrophy, MIM# 619259) PMID:10976639 PMID:27683074
- SEPSECS (Sep (O-phosphoserine) tRNA:Sec (selenocysteine) tRNA synthase): red, (biallelic; Pontocerebellar hypoplasia type 2D, 613811; cerebellar ataxia and cognitive impairment) PMID:29464431
- SETX (senataxin): green, (biallelic; Autosomal recessive spinocerebellar ataxia type 1, 606002; ataxia with oculomotor apraxia type 2 (AOA2), juvenile amyotrophic lateral sclerosis (ALS4) and autos) PMID:14770181 PMID:20301333
- SLC1A3 (solute carrier family 1 member 3): green, (monoallelic; Episodic ataxia, type 6 MIM#612656)
- SPG7 (SPG7 matrix AAA peptidase subunit, paraplegin): green, (biallelic; Spastic paraplegia 7 (#607259) complex forms of the disease. Actually associated with a range of phenotypes including adult-onset ataxia; Autosomal recessive sp)
- SPTAN1 (spectrin alpha, non-erythrocytic 1): green, (monoallelic; Spastic paraplegia 91, autosomal dominant, with or without cerebellar ataxia MONDO:0957813) PMID:36331550
- SPTBN2 (spectrin beta, non-erythrocytic 2): green, (both monoallelic and biallelic; Spinocerebellar ataxia 5, 600224; Spinocerebellar ataxia, autosomal recessive 14, 615386)
- STUB1 (STIP1 homology and U-box containing protein 1): green, (both monoallelic and biallelic; Spinocerebellar ataxia 48, MIM#618093) PMID:32337344 PMID:30381368
- SYNE1 (spectrin repeat containing nuclear envelope protein 1): green, (biallelic; Spinocerebellar ataxia, autosomal recessive 8; Cerebellar Ataxia)
- SYT14 (synaptotagmin 14): red, (biallelic; ?Spinocerebellarataxia,autosomalrecessive11,614229) PMID:21835308
- TDP1 (tyrosyl-DNA phosphodiesterase 1): amber, (biallelic; Spinocerebellar ataxia, autosomal recessive, with axonal neuropathy 1 , MIM# 607250) PMID:31182267 PMID:12244316
- TGM6 (transglutaminase 6): red, (monoallelic; Spinocerebellar ataxia 35, 613908; Spinocerebellar ataxia 35) PMID:25253745 PMID:21106500
- TMEM240 (transmembrane protein 240): green, (monoallelic; Spinocerebellar ataxia 21, 607454)
- TRPC3 (transient receptor potential cation channel subfamily C member 3): amber, (monoallelic) PMID:25477146 PMID:26112884
- TSEN54 (tRNA splicing endonuclease subunit 54): red, (monoallelic; adult-onset cerebellar ataxia) PMID:24938831
- TTBK2 (tau tubulin kinase 2): green, (monoallelic; Spinocerebellar ataxia 11, 604432; Spinocerebellar ataxia 11)
- TTPA (alpha tocopherol transfer protein): green, (biallelic; Ataxia with isolated vitamin E deficiency; Ataxia with Vitamin E Deficiency)
- TUBA4A (tubulin alpha 4a): green, (monoallelic; Spastic ataxia 11, autosomal dominant, MIM# 621226) PMID:38884572 PMID:37418012
- VAMP1 (vesicle associated membrane protein 1): amber, (monoallelic; Autosomal dominant spastic ataxia 1, 108600; Spastic ataxia 1, autosomal dominant, 108600) PMID:22958904
- VPS13D (vacuolar protein sorting 13 homolog D): green, (biallelic; Spinocerebellar ataxia, autosomal recessive 4, 607317)
- VWA3B (von Willebrand factor A domain containing 3B): red, (biallelic; ?Spinocerebellar ataxia, autosomal recessive 22) PMID:26157035
- XRCC1 (X-ray repair cross complementing 1): green, (biallelic; ocular motor apraxia, axonal neuropathy, and progressive cerebellar ataxia; Autosomal recessive spinocerebellar ataxia 26, 617633) PMID:29472272 PMID:28002403
- ZFYVE26 (zinc finger FYVE-type containing 26): amber, (biallelic; Autosomal recessive spastic paraplegia 15, 270700) PMID:24367272 PMID:18394578

Panel: Ataxia - adult onset
This panel is maintained by the Royal Melbourne Hospital for use in the Royal Melbourne Hospital "adult" neurogenetics clinic. It contains genes that are associated with adolescent or adult onset ataxia as a prominent feature of the condition. It is a consensus panel used by VCGS.
Parent terms: is a Neurology and neurodevelopmental disorders
